Organism: Homo sapiens
Source: miEAA, miRWalk GO mature

microRNAs (45):
- hsa-miR-101-3p
- hsa-miR-30a-5p
- hsa-miR-149-5p
- hsa-miR-148b-3p
- hsa-miR-1180-3p
- hsa-miR-222-3p
- hsa-miR-877-3p
- hsa-miR-193b-3p
- hsa-miR-373-3p
- hsa-let-7e-5p
- hsa-miR-106b-5p
- hsa-miR-423-3p
- hsa-miR-18a-5p
- hsa-miR-92b-3p
- hsa-miR-34a-5p
- hsa-miR-92a-3p
- hsa-miR-17-5p
- hsa-miR-16-5p
- hsa-miR-221-3p
- hsa-miR-26a-5p
- hsa-miR-103a-3p
- hsa-miR-186-5p
- hsa-miR-197-3p
- hsa-miR-20a-5p
- hsa-miR-30c-5p
- hsa-miR-335-5p
- hsa-miR-484
- hsa-miR-30a-3p
- hsa-miR-124-3p
- hsa-miR-183-5p
- hsa-miR-186-3p
- hsa-miR-340-5p
- hsa-miR-375-3p
- hsa-miR-215-5p
- hsa-miR-320a-3p
- hsa-miR-192-5p
- hsa-let-7b-5p
- hsa-miR-25-3p
- hsa-miR-1-3p
- hsa-miR-26b-5p
- hsa-miR-128-3p
- hsa-miR-30e-3p
- hsa-miR-100-5p
- hsa-miR-424-5p
- hsa-miR-331-3p

microRNA set: GO0005871 kinesin complex
